Organism: Homo sapiens
Source: miEAA, Cellular miRNAome Highly expressed mature

microRNAs (11):
- hsa-miR-10b-5p
- hsa-miR-148a-3p
- hsa-miR-181a-5p
- hsa-miR-191-5p
- hsa-miR-21-5p
- hsa-miR-26a-5p
- hsa-miR-302a-5p
- hsa-miR-302b-3p
- hsa-miR-92a-3p
- hsa-miR-92b-3p
- hsa-miR-99b-5p

microRNA set: Highly expressed in iPSC amniotic fluid
